ZNF383 (zinc finger protein 383)
Homo sapiens, ChEA3, Enrichr query co-occurrence library

Content: the 300 genes that most often appear with the factor in gene lists submitted for enrichment analysis

Co-occurring genes (299):
EGR1, ZNF420, ZNF260, ZNF585B, NCOA3, ZFP30, BHLHE40, ZNF570, ZFP14, ZNF571, ZNF566, ZNF529, ZFP82, ZNF585A, ZNF461, ZNF573, ZNF345, PDPK1, DDR2, LRIG1, FOS, PCDHB16, ZNF227, ZNF302, ZNF91,
ZNF615, ZNF234, ZNF567, ZNF569, ZNF226, ZNF350, HHAT, AURKB, DUSP5, DDIT4, NEURL1, ZNF790, ZNF568, ZNF607, CREBRF, IFIT3, COLEC11, ZNF527, HOOK2, ZNF12, TP53INP1, HOOK1, CXCL10, ZNF382, ABCB1,
JUNB, CPA4, TXNIP, ZNF14, ZNF616, DUSP12, SERPINB8, PRNP, GNPDA1, FEM1C, ZNF875, ZNF551, GADD45B, ZNF83, CDKN1A, VEGFA, PXDN, DDIT3, RGS18, VSIG2, SESN1, ZNF780B, ZC3H6, ARID5B, ZNF160,
ZNF224, ZNF283, ZNF256, ATF3, THBS1, KLHL24, ZNF184, ZNF493, ISG20, PMAIP1, ZNF606, TSC22D3, PGF, MYC, ZNF780A, HECA, POLR1B, FOSB, ZNF829, ZNF329, STAT1, PIGU, CADPS2, ZNF43, PLPPR3,
RAB30, PKN1, PRDM1, ZNF284, ZNF708, ZNF134, ZNF404, RGS2, IFI44, ZNF292, JUN, SLC38A1, ZFP3, ZNF791, ZNF253, ZNF181, LPAR1, KLF6, MELTF, ZFP90, BIRC3, IFIT2, ZNF432, ZNF416, ZNF419,
ZNF429, GBP3, ADM, IDI1, SOAT2, ZNF701, ZNF274, ZNF577, CTDSP2, ARRDC3, IL7R, TRIB1, ZNF426, ZNF146, CD44, PPP1R15A, HMOX1, EGR2, KBTBD7, LCOR, ZNF613, FANCA, ID3, RORA, SESN3,
SRCAP, ZNF180, ZNF766, IFI44L, BTG2, KLF4, MTF2, MLF2, ZSCAN18, SIRT1, OSER1, ZNF528, ATOSA, GDF15, CISD2, EDN1, KLF10, JAK2, HMGCS1, S1PR1, N4BP2L2, LRRN3, ANKRA2, ZBTB20, ZNF175,
RNF141, ZNF45, ZNF506, PTP4A3, NFIA, INSIG1, IRS2, HERPUD1, RHOB, JMY, ZNF480, ZNF850, KLF7, CEBPB, SPRY1, NLRP6, MYLIP, VCAN, PLAU, ZNF675, ZNF793, PARP12, SYTL2, NETO2, SGK1,
CITED2, TCP11L2, YPEL2, PELI1, IER3, SLC22A5, ZNF540, ZNF440, SGK3, CAMK2N1, ANTXR2, ASNS, POLR1G, CREBZF, MSMO1, ATM, DPYSL2, ZNF222, RGS16, MRTFA, MCL1, SLC2A3, MXD1, IFRD1, CEBPD,
CLDN1, SMIM29, EPC1, POLR2D, IFIT1, ZNF354B, ZNF627, PDCD4, ZNF546, ZNF510, ARHGAP42, ZNF141, ZNF776, ZNF773, ZNF320, ZNF845, OTUD1, CTSS, BACH2, GBP4, RBAK, GADD45A, ZFP36, SIPA1L2, TIMP1,
NCOA7, TNFAIP3, OXR1, ANKRD12, ADD3, ZNF583, ZNF33B, ZNF75A, SLC40A1, CAPRIN2, STAG2, IFI35, NDRG1, CYP1B1, NAPSA, SLFN5, ARHGEF3, RETREG1, ZNF354A, ZNF594, ZNF680, DUSP10, PCMTD1, SLC7A11, SESN2,
KDM3A, ZNF235, DDX60, GPD1L, ID2, TSC22D1, FBXO32, LRATD2, ZNF33A, ZNF468, FMO4, EPRS1, ZMAT3, ABCA1, OASL, DHX8, CHD2, TOB1, NFKBIA, BAMBI, ZNF248, DMXL1, IGFBP5, FOSL2
